Gene set: PMC7285825 F11
Species: Homo sapiens
Database: Enrichr library PFOCR Pathways 2023
Study: PMC7285825
Set type: genes read from a pathway figure of a published paper
Resource: https://pfocr.wikipathways.org/

Genes (11):
BAX BCL2 STAT1 JAK1 IRF1 IRF9 PIAS1 FLT3 TYK2 IFNG STAT2
